NAD+ metabolic process
Drosophila melanogaster, Gene Ontology annotations

The chemical reactions and pathways involving nicotinamide adenine dinucleotide (NAD+), a coenzyme that interconverts with its reduced form, NADH, in many redox and catabolic reactions.

Identifier: GO:0019674
Synonyms: NAD (oxidized) metabolic process; NAD (oxidized) metabolism; NAD metabolic process; NAD metabolism; nicotinamide adenine dinucleotide metabolic process; nicotinamide adenine dinucleotide metabolism
Parent terms: is a purine nucleotide metabolic process; is a nicotinamide nucleotide metabolic process
Child terms with annotated genes: glycerol-3-phosphate shuttle (4); NADP+ biosynthetic process (3); NAD+ biosynthetic process (8); NAD+ catabolic process (1); malate-aspartate shuttle (8)
Aspect: biological process
Evidence codes: IBA biological aspect of ancestor; IEA electronic annotation; IMP mutant phenotype; ISS sequence or structural similarity

Genes annotated directly (4):
- Nadk1b (NAD kinase 1b): involved in, IEA
- Ldh (Lactate dehydrogenase): involved in, IMP (happens during response to bacterium; occurs in hemocyte (sensu Arthropoda)) PMID:31609200
- Nadk2 (NAD kinase 2, mitochondrial): involved in, IEA; ISS; IBA
- Nadk1a (NAD kinase 1a): involved in, IEA

Further genes annotated to more specific terms (21):
aralar1 CG12016 CG16758 CG18128 CG1907 cn GC1 GC2 Got1 Got2 Gpdh1 Gpo1 Gpo2 Gpo3 Mdh1 Mdh2 Naam Nadsyn Naprt Nmnat Sarm
